negative regulation of muscle hypertrophy
Homo sapiens, Harmonizome dataset GO Biological Process Annotations

Any process that stops, prevents, or reduces the frequency, rate, or extent of muscle hypertrophy. (Gene Ontology, GO_0014741)

Link: http://amigo.geneontology.org/amigo/term/GO:0014741
Set type: biological process
Association: gene-biological process associations from curated gene annotations
Measurement: association by literature curation

Genes (11):
- P2RX4 (purinergic receptor P2X 4)
- GSK3A (glycogen synthase kinase 3 alpha)
- MSTN (myostatin)
- GLRX3 (glutaredoxin 3)
- ATP2B4 (ATPase plasma membrane Ca2+ transporting 4)
- PI16 (peptidase inhibitor 16)
- CAV3 (caveolin 3)
- RGS2 (regulator of G protein signaling 2)
- MLIP (muscular LMNA interacting protein)
- BMP10 (bone morphogenetic protein 10)
- GSK3B (glycogen synthase kinase 3 beta)
